# chemokine (C-C motif) ligand 5 production

Organism: Homo sapiens
Source: miEAA, miRPathDB GO Biological process mature

microRNAs (2):
- hsa-miR-19a-3p
- hsa-miR-6731-3p
